Gene list: Pancreatic cancer
Species: Homo sapiens
Database: Enrichr library PheWeb 2019
Set type: genes mapped to variants associated with a trait
Resource: http://pheweb.sph.umich.edu/

Genes (15):
GLIPR2 MEPE ZP4 POC1A ATP6V1C1 ZNF407 EGLN3 EMP2 CDH18 LMO2 ZIC1 RAB25 CES5A DMD DLG2
